Organism: Homo sapiens
Source: Rat Genome Database disease ontology annotations
Evidence codes: EXP inferred from experiment; IEP expression pattern

Genes annotated directly (2):
- ECE1 (endothelin converting enzyme 1): EXP from CTD PMID:9915973
- GIP (gastric inhibitory polypeptide): IEP PMID:18376350

Further genes annotated to more specific terms (69):
ABCB1, AMBRA1, AMER1, APTX, ATP2B3, ATP5F1B, ATXN2, ATXN7, AVP, BDNF, CASQ2, CHRNA3, COL4A1, COQ2, CYB561, DBH, EDN3, ELP1, FAS, GDNF, GNAS, GNB2, GNB3, HMOX1, HSPA5,
HSPA8, HYOU1, IDH1, IGF2, IL6ST, KLK6, KMT2D, LBX1, MAPT, MIR499A, MIR96, MT-ND2, MT3, MYO1H, NFASC, NHSL2, NPPB, NQO1, NUP62, OPRD1, OPRM1, P4HB, PDE10A, PDIA3, PHKA1,
PHOX2B, POMT2, PTPN11, RET, RTL9, RYR1, SCN1A-AS1, SCN9A, SLC1A1, SLC6A2, SLC6A6, SNCA, TBP, TCEAL4, TLX3, TPSAB1, TSEN54, VAC14, VCP

Disease: autonomic nervous system disease
A peripheral nervous system disease that is located in the autonomic nervous system.
Identifier: DOID:11465
Synonyms: ANS (autonomic nervous system) diseases; ANS Disease; ANS diseases; Autonomic Central Nervous System Diseases; Autonomic Disease; Autonomic Diseases
Parent terms: is a peripheral nervous system disease
Child terms with annotated genes: congenital central hypoventilation syndrome (8); paroxysmal extreme pain disorder (3); autonomic neuropathy (4); Hirschsprung Disease, Cardiac Defects, and Autonomic Dysfunction (1); Primary Dysautonomias (54); Neurodevelopmental Disorder with Central and Peripheral Motor Dysfunction (1)
